# Premature occlusive vascular stenosis

Organism: Homo sapiens
Source: Human Phenotype Ontology gene annotations

Peripheral arterial stenosis with onset before the age of 50 years.

Genes with this phenotype in their diseases (1):
- ABCC6 (ATP binding cassette subfamily C member 6): pseudoxanthoma elasticum (OMIM:177850)

Identifier: HP:0005297
Parent terms: is a Peripheral arterial stenosis
